Organism: Homo sapiens
Source: Probes & Drugs

Targets (4):
- KMT2A (lysine methyltransferase 2A): biochemical pActivity 4.55
- MAPT (microtubule associated protein tau): biochemical pActivity 4.5
- MEN1 (menin 1): biochemical pActivity 4.55
- RORC (RAR related orphan receptor C): biochemical pActivity 4.65

Compound: WAY-645170
